Charcot-Marie-Tooth disease type 4D
Rattus norvegicus, Alliance of Genome Resources disease annotations

A Charcot-Marie-Tooth disease type 4 that has material basis in homozygous mutation in the N-myc downstream-regulated gene-1 (NDRG1) on chromosome 8q24.

Identifier: DOID:0110186
Synonyms: Charcot-Marie-Tooth disease, demyelinating, autosomal recessive, type 4D; Charcot-Marie-Tooth disease, demyelinating, type 4D; Charcot-Marie-Tooth neuropathy, type 4D; CMT4D; hereditary motor and sensory neuropathy, LOM type; HMSN4D
Parent terms: is a Charcot-Marie-Tooth disease type 4; is a autosomal recessive disease; is a Refsum disease
Evidence codes: IEA electronic annotation

Associated genes (1):
- Ndrg1 (N-myc downstream regulated 1): implicated via orthology, IEA based on NDRG1 (Hsa), Ndrg1 (Mmu)
